# dorsal organ sensory neuron

Organism: Drosophila melanogaster
Source: Alliance of Genome Resources curated wild-type expression

Any neuron (FBbt:00005106) that has sensory dendrite in some dorsal organ (FBbt:00002655).

Genes expressed here (1):
- anox (anorexia): (larval stage, in situ reporter) PMID:21917925

Further genes annotated to more specific terms (37):
Or63a, Or85c, ppk10, Or42a, Or83a, Ir11a, Ir7a, Or74a, Or13a, Or33a, Or42b, pdm2, Gr28a, Or33b, Gr63a, Or82a, Or59a, Or45a, Or30a, Or45b, Or1a, Or22c, ppk13, Or94b, Ir68a,
Gr2a, Gr21a, Ir76b, Or49a, Or67b, Or24a, Ir92a, Ir25a, Ir93a, Ir21a, Or35a, Or47a

Identifier: FBbt:00047188
Parent terms: is a larval antennal-pharyngeal nerve sensory neuron; is a larval external sense organ sensory neuron
Child terms with annotated genes: olfactory receptor neuron of dorsal organ (24); dorsal organ cool cell (4); gustatory receptor neuron of the dorsal organ (11)
